Organism: Homo sapiens
Source: miEAA, GO Annotations mature

microRNAs (1):
- hsa-miR-346

microRNA set: mesenchymal stem cell differentiation (GO:0072497)
